Organism: Homo sapiens
Source: Harmonizome dataset Pathway Commons Protein-Protein Interactions
Set type: interacting protein
Association: protein-protein associations from low-throughput or high-throughput protein-protein interaction data
Measurement: association by data aggregation

Genes (36):
AKT2, CSF2RB, ILF3, HNRNPC, PLEKHA1, SDC2, CSF3R, STAT5B, PRKACB, HRAS, PDPK1, PABPC1, ILF2, NRAS, AKT3, MAPK3, SYNCRIP, PRG2, KITLG, STAT1, KRAS, CSF2RA, PRKACG, IL3RA, MAPK1,
HNRNPA0, AKT1, HNRNPD, PLEKHA2, DAPP1, JAK2, PRKACA, HNRNPA1, STAT3, STAT5A, HNRNPA2B1

Set: CSF2
colony stimulating factor 2 (granulocyte-macrophage). The protein encoded by this gene is a cytokine that controls the production, differentiation, and function of granulocytes and macrophages. The active form of the protein is found extracellularly as a homodimer. This gene has been localized to a cluster of related genes at chromosome region 5q31, which is known to be associated with interstitial deletions in the 5q- syndrome and acute myelogenous leukemia. Other genes in the cluster include those encoding interleukins 4, 5, and 13. [provided by RefSeq, Jul 2008] (NCBI Entrez Gene Database, 1437)
Link: http://www.ncbi.nlm.nih.gov/gene/1437
